# Ganglion and cyst of synovium, tendon, and bursa

Organism: Homo sapiens
Source: Enrichr library PheWeb 2019
Set type: genes mapped to variants associated with a trait
Resource: http://pheweb.sph.umich.edu/

Genes (31):
- C22orf42 (chromosome 22 open reading frame 42)
- CNKSR2 (connector enhancer of kinase suppressor of Ras 2)
- CYRIA (CYFIP related Rac1 interactor A)
- DCDC2 (doublecortin domain containing 2)
- DDX18 (DEAD-box helicase 18)
- GARIN2 (golgi associated RAB2 interactor family member 2)
- GPR85 (G protein-coupled receptor 85)
- ID4 (inhibitor of DNA binding 4)
- IL1RAPL2 (interleukin 1 receptor accessory protein like 2)
- ITPRIPL2 (ITPRIP like 2)
- KATNAL2 (katanin catalytic subunit A1 like 2)
- LRRK1 (leucine rich repeat kinase 1)
- MYO3B (myosin IIIB)
- PALS1 (protein associated with LIN7 1, MAGUK p55 family member)
- PCSK2 (proprotein convertase subtilisin/kexin type 2)
- PIAS2 (protein inhibitor of activated STAT 2)
- PRR14L (proline rich 14 like)
- PTPRD (protein tyrosine phosphatase receptor type D)
- RNF144B (ring finger protein 144B)
- RPS6KA2 (ribosomal protein S6 kinase A2)
- SFI1 (SFI1 centrin binding protein)
- SH3BP2 (SH3 domain binding protein 2)
- SMTNL2 (smoothelin like 2)
- SUMF1 (sulfatase modifying factor 1)
- TENM2 (teneurin transmembrane protein 2)
- TNFRSF19 (TNF receptor superfamily member 19)
- TSC22D2 (TSC22 domain family member 2)
- TSHZ2 (teashirt zinc finger homeobox 2)
- YWHAH (tyrosine 3-monooxygenase/tryptophan 5-monooxygenase activation protein eta)
- ZNF217 (zinc finger protein 217)
- ZNF337 (zinc finger protein 337)
